# microtubule anchoring at microtubule organizing center

Organism: Bos taurus
Source: Gene Ontology annotations
Aspect: biological process
Evidence codes: IBA biological aspect of ancestor; IEA electronic annotation

Any process in which a microtubule is maintained in a specific location in a cell by attachment to a microtubule organizing center.

Genes annotated directly (1):
- BICD2 (BICD cargo adaptor 2): involved in, IBA; IEA

Further genes annotated to more specific terms (5):
- CEP19 (centrosomal protein 19)
- CCDC68 (coiled-coil domain containing 68)
- PCM1 (pericentriolar material 1)
- NIN (ninein)
- MAP1S (microtubule associated protein 1S)

Identifier: GO:0072393
Synonyms: microtubule anchoring at microtubule organising centre; microtubule anchoring at MTOC
Parent terms: is a microtubule anchoring
Child terms with annotated genes: microtubule anchoring at centrosome (5)
